# Recurrent lower respiratory tract infection

Organism: Homo sapiens
Source: DisGeNET, all sources
Class: Disease or Syndrome

Score 0.1 to 0.3 (21):
CFTR, ALB, COL6A1, COL6A2, COL6A3, COL13A1, IL7R, LAMA2, LAMB2, CIITA, PNP, PRKDC, RFX5, RFXAP, SCNN1A, SCNN1B, SCNN1G, WAS, COLQ, FCN3, RFXANK

Score below 0.1, mostly text-mined (2):
- MPO (myeloperoxidase)
- CPQ (carboxypeptidase Q)

UMLS: C3163798
